# cdna

Organism: Homo sapiens
Source: Harmonizome dataset GeneRIF Biological Term Annotations
Set type: biological term
Association: gene-biological term associations from literature-supported statements describing functions of genes
Measurement: association by literature curation

cDNA library is created from a mature mRNAs from eukaryotic cells with the use of an enzyme known as reverse transcriptase. (Experimental Factor Ontology, EFO_0004187)

Genes (324):
AADAT, ABCB1, ACAD10, ACMSD, ACOT12, ACVR1C, ADAM18, ADAM19, ADAMTS13, ADORA2A, AGER, AGTRAP, AIRE, AK4, ALDH2, ALPL, AMACR, ANO7, ANP32E, AP3B2, APC, APOA2, APOBEC3G, ARAF, ARID1A,
ASRGL1, ATP7B, AUP1, B4GALNT2, BAX, BCL2, BCL2L2, BIRC3, BNIP2, C1QBP, CA10, CACNA1B, CACNA2D3, CAPN3, CCNB3, CCND1, CCR5, CD109, CD177, CD209, CD36, CD44, CDSN, CEACAM5, CFTR,
CGAS, CHRM1, CLCN2, CLDND1, CLEC7A, CMTM1, CMTM2, CMTM3, CMTM4, CMTM5, CMTM6, CMTM7, CMTM8, COL4A5, CPA3, CPE, CPSF6, CREB3L1, CREM, CRYM, CSK, CSNK1G1, CST9, CTAG2, CYP17A1,
CYP2C8, CYP2E1, CYP4Z1, DAND5, DAXX, DBR1, DDX43, DDX54, DNMT3A, DSG1, DTD1, EGFR, EGR1, EIF2AK3, ELP5, ENPP7, EPM2A, EPM2AIP1, ERCC2, ERCC3, ERCC6, ERMAP, ESR2, EWSR1, EXOSC10,
EXT1, F12, FAAH, FAM161A, FAM193B, FER, FGB, FOXO1, FRMD7, FURIN, FUS, FXYD5, G6PD, GABRD, GAPDH, GAS7, GBA1, GBX2, GDF15, GEMIN2, GFPT1, GGH, GIT1, GJA8, GJB2,
GLA, GLRX, GLTP, GNAS, GNB5, GNPDA1, GNPTAB, GP6, GPR107, GPR108, GRIN2B, GRIN3A, GRM1, HADHA, HADHB, HCCAT5, HEPH, HIF1A, HLA-B, HLA-DRB1, HRAS, HSP90AA1, HSPA5, IFT20, IGF1,
IGF1R, IGF2, IGF2R, IGFBP5, IKZF1, IL13RA2, IL32, IL4I1, IL5, ILF3, INHBE, IPMK, ISCA1, ITCH, ITGB3, JAK3, KCNH2, KIF5B, LAMP1, LANCL2, LIG3, LIMS3, LIN7B, LPCAT2, LPL,
LRG1, LRRC4, LTBP1, LYPD6, MAGED2, MAGI1, MANEA, MAP1B, MDK, MED25, MIR181A1HG, MIR195, MITF, MKI67, MMAB, MMP26, MOCS2, MPPE1, MST1, MTM1, MTO1, MUC1, MYL11, MYLK3, NCOR1,
NELFCD, NFAT5, NGB, NKRF, NOL3, NOX1, NPTXR, NSD1, NUDT9, NUP98, OCLN, ODAM, OPA1, OTOS, PABPN1L, PAX3, PBRM1, PCDH11Y, PDLIM7, PHEX, PHOX2A, PHOX2B, PIM1, PKD2, PLCG2,
PLPPR5, PLRG1, PMM2, POLB, PPIA, PPM1K, PPM1L, PROM1, PSEN2, PSIP1, PSMG2, PTCH1, PTPN11, PTRH2, PTTG1, PXYLP1, RALGAPA2, RAP2B, RB1, RFXAP, RHCE, RHEB, RHOU, RIPK2, RNR2,
RTKN, RUNDC3B, S100P, SCARB2, SCN4A, SCN5A, SCUBE2, SEC14L4, SERPINA4, SERPINB13, SERPINE1, SETX, SFXN4, SGMS1, SLA2, SLC12A2, SLC22A2, SLC24A2, SLC25A13, SLC26A2, SLC26A7, SLC4A8, SLC7A5, SMARCB1, SNAI1,
SOD1, SPECC1L, SPECC1L-ADORA2A, SPINT2, SQLE, SRR, STK4, SULF1, SUN1, SUN3, SYNPR, SYT10, TANC1, TBL1XR1, TBP, TERT, TF, TFRC, THRB, TLR3, TMEM184C, TMEM86B, TMSB10, TMX2, TNFRSF11A,
TNFSF10, TOP1, TOR1A, TP53, TP63, TRAF3, TRDMT1, TRPV6, TSPYL2, TTN, TUBB, TYRO3, UBE4A, UEVLD, UGT1A9, VWF, WAS, WNT9A, WWC1, WWP1, WWP2, YES1, YRDC, ZNF284
